# Irf7

Organism: Mus musculus
Source: miEAA, TransmiR Transcription factors precursor

microRNAs (2):
- mmu-mir-101c
- mmu-mir-5107
